# FUT3

Organism: Homo sapiens
Source: Enrichr library BioPlex 2017
Set type: proteins that physically interact with the named protein or belong to its complex
Resource: http://bioplex.hms.harvard.edu/

Genes (16):
ATP5MC1, C1QL1, CACNA2D1, CNNM1, ECE1, FAM8A1, FKBP14, GALNT12, GLB1L2, HAPLN3, HYAL2, LOC100507680, SLC30A5, SLC30A6, TXNDC15, ZDHHC17
